Organism: Homo sapiens
Source: miEAA, miRWalk GO mature

microRNAs (26):
hsa-miR-335-5p, hsa-let-7a-5p, hsa-miR-9-5p, hsa-let-7e-5p, hsa-miR-150-5p, hsa-miR-744-5p, hsa-mir-186, hsa-miR-423-3p, hsa-miR-615-3p, hsa-miR-215-5p, hsa-miR-124-3p, hsa-miR-34a-5p, hsa-miR-93-5p, hsa-miR-26a-5p, hsa-miR-195-5p, hsa-miR-204-5p, hsa-miR-186-5p, hsa-miR-98-5p, hsa-miR-7-5p, hsa-miR-193b-3p, hsa-miR-375-3p, hsa-miR-331-3p, hsa-miR-589-3p, hsa-miR-192-5p, hsa-miR-1301-3p,
hsa-miR-1-3p

microRNA set: GO0007009 plasma membrane organization
